# PAM complex, Tim23 associated import motor

Organism: Candida albicans SC5314
Source: Gene Ontology annotations
Aspect: cellular component
Evidence codes: IBA biological aspect of ancestor

Protein complex located on the matrix side of the mitochondrial inner membrane and associated with the TIM23 mitochondrial import inner membrane translocase complex (GO:0005744); ATPase motor activity to drive import of proteins into the mitochondrial matrix.

Genes annotated directly: part of, IBA (5):
MGE1, TIM44, PAM18, MDJ2, PAM17

Identifier: GO:0001405
Synonyms: mitochondrial import motor; PAM complex; pre-sequence translocase-associated import motor; presequence translocase-associated import motor
Parent terms: is a inner mitochondrial membrane protein complex; part of TIM23 mitochondrial import inner membrane translocase complex; part of mitochondrial matrix
